Rectal polyposis
Homo sapiens, Human Phenotype Ontology gene annotations

The presence of multiple rectal hyperplastic/adenomatous polyps.

Identifier: HP:0100896
Synonyms: Multiple rectal polyps; Rectal polyps
Parent terms: is a Large intestinal polyposis; is a Neoplasm of the rectum

Genes with this phenotype in their diseases (6):
- APC (APC regulator of Wnt signaling pathway): Attenuated familial adenomatous polyposis (ORPHA:220460, frequent)
- BMPR1A (bone morphogenetic protein receptor type 1A): Generalized juvenile polyposis/juvenile polyposis coli (ORPHA:329971, frequent); Hereditary mixed polyposis syndrome (ORPHA:157794, frequent)
- ENG (endoglin): Generalized juvenile polyposis/juvenile polyposis coli (ORPHA:329971, frequent)
- GREM1 (gremlin 1, DAN family BMP antagonist): Hereditary mixed polyposis syndrome (ORPHA:157794, frequent)
- MUTYH (mutY DNA glycosylase): MUTYH-related polyposis (ORPHA:247798, frequent)
- SMAD4 (SMAD family member 4): Generalized juvenile polyposis/juvenile polyposis coli (ORPHA:329971, frequent)
